Dysplastic granulopoesis
Homo sapiens, Human Phenotype Ontology gene annotations

Identifier: HP:0012136
Parent terms: is a Abnormal granulocytopoietic cell morphology

Genes with this phenotype in their diseases (3):
- TET2 (tet methylcytosine dioxygenase 2): Acquired idiopathic sideroblastic anemia (ORPHA:75564, occasional)
- SRP68 (signal recognition particle 68): neutropenia, severe congenital, 10, autosomal recessive (OMIM:620534, 1/1)
- SF3B1 (splicing factor 3b subunit 1): Acquired idiopathic sideroblastic anemia (ORPHA:75564, occasional)
